Organism: Homo sapiens
Source: miEAA, GO Annotations indirect mature

microRNAs (217):
hsa-let-7b-5p hsa-miR-1-3p hsa-miR-101-3p hsa-miR-106b-5p hsa-miR-10a-3p hsa-miR-1180-5p hsa-miR-1199-5p hsa-miR-122-5p hsa-miR-1224-3p hsa-miR-1226-3p hsa-miR-1229-3p hsa-miR-124-3p hsa-miR-1245a hsa-miR-125a-5p hsa-miR-126-5p hsa-miR-1260a hsa-miR-1260b hsa-miR-128-3p hsa-miR-1281 hsa-miR-1282 hsa-miR-129-5p hsa-miR-1304-3p hsa-miR-139-3p hsa-miR-140-3p hsa-miR-141-5p
hsa-miR-149-5p hsa-miR-155-5p hsa-miR-16-1-3p hsa-miR-16-5p hsa-miR-181b-2-3p hsa-miR-181b-3p hsa-miR-183-3p hsa-miR-185-5p hsa-miR-186-3p hsa-miR-1910-5p hsa-miR-192-5p hsa-miR-193a-3p hsa-miR-193b-3p hsa-miR-199a-3p hsa-miR-199b-3p hsa-miR-19a-3p hsa-miR-19b-3p hsa-miR-2054 hsa-miR-20a-3p hsa-miR-2113 hsa-miR-215-5p hsa-miR-216b-5p hsa-miR-218-5p hsa-miR-2277-3p hsa-miR-25-3p
hsa-miR-26b-5p hsa-miR-27a-3p hsa-miR-27b-3p hsa-miR-27b-5p hsa-miR-302b-5p hsa-miR-302c-5p hsa-miR-302d-5p hsa-miR-3065-5p hsa-miR-30a-5p hsa-miR-30b-5p hsa-miR-30c-5p hsa-miR-30d-5p hsa-miR-30e-5p hsa-miR-3121-5p hsa-miR-3129-5p hsa-miR-3135b hsa-miR-3145-3p hsa-miR-3152-5p hsa-miR-3157-5p hsa-miR-3163 hsa-miR-3190-5p hsa-miR-3194-3p hsa-miR-32-5p hsa-miR-330-3p hsa-miR-331-3p
hsa-miR-331-5p hsa-miR-335-5p hsa-miR-33a-5p hsa-miR-33b-5p hsa-miR-340-5p hsa-miR-34a-5p hsa-miR-34b-3p hsa-miR-3529-3p hsa-miR-3620-3p hsa-miR-363-3p hsa-miR-3652 hsa-miR-3660 hsa-miR-367-3p hsa-miR-3672 hsa-miR-3675-3p hsa-miR-3680-5p hsa-miR-3681-5p hsa-miR-3689a-5p hsa-miR-3689b-5p hsa-miR-3689d hsa-miR-3689e hsa-miR-3689f hsa-miR-370-5p hsa-miR-374a-5p hsa-miR-383-3p
hsa-miR-3912-5p hsa-miR-3922-5p hsa-miR-4252 hsa-miR-4254 hsa-miR-4267 hsa-miR-4275 hsa-miR-4280 hsa-miR-4282 hsa-miR-4303 hsa-miR-4306 hsa-miR-4308 hsa-miR-431-5p hsa-miR-4420 hsa-miR-4430 hsa-miR-4433a-5p hsa-miR-4433b-5p hsa-miR-4434 hsa-miR-4452 hsa-miR-4463 hsa-miR-4477b hsa-miR-4496 hsa-miR-4516 hsa-miR-452-3p hsa-miR-4526 hsa-miR-4531
hsa-miR-455-3p hsa-miR-4638-5p hsa-miR-4644 hsa-miR-4690-3p hsa-miR-4691-3p hsa-miR-4695-3p hsa-miR-4701-5p hsa-miR-4712-5p hsa-miR-4714-3p hsa-miR-4755-3p hsa-miR-4762-3p hsa-miR-4768-5p hsa-miR-4772-3p hsa-miR-4774-3p hsa-miR-4786-5p hsa-miR-4793-3p hsa-miR-4799-5p hsa-miR-4802-5p hsa-miR-483-3p hsa-miR-485-5p hsa-miR-5007-5p hsa-miR-500a-3p hsa-miR-504-3p hsa-miR-507 hsa-miR-513a-5p
hsa-miR-541-5p hsa-miR-548ac hsa-miR-548at-3p hsa-miR-548at-5p hsa-miR-548ay-3p hsa-miR-548bb-3p hsa-miR-548d-3p hsa-miR-548h-3p hsa-miR-548u hsa-miR-548z hsa-miR-557 hsa-miR-5586-3p hsa-miR-561-3p hsa-miR-5685 hsa-miR-5689 hsa-miR-5691 hsa-miR-5703 hsa-miR-588 hsa-miR-590-3p hsa-miR-6072 hsa-miR-646 hsa-miR-6509-5p hsa-miR-6511a-3p hsa-miR-6511b-3p hsa-miR-6514-5p
hsa-miR-668-3p hsa-miR-6736-3p hsa-miR-6751-3p hsa-miR-676-5p hsa-miR-6778-3p hsa-miR-6782-3p hsa-miR-6784-3p hsa-miR-6787-3p hsa-miR-6791-3p hsa-miR-6793-3p hsa-miR-6805-3p hsa-miR-6828-3p hsa-miR-6829-3p hsa-miR-6833-3p hsa-miR-6834-3p hsa-miR-6836-3p hsa-miR-6849-5p hsa-miR-6851-5p hsa-miR-6856-3p hsa-miR-6862-3p hsa-miR-6864-3p hsa-miR-6865-3p hsa-miR-6873-3p hsa-miR-6890-3p hsa-miR-6891-3p
hsa-miR-7113-3p hsa-miR-7114-3p hsa-miR-7161-5p hsa-miR-767-3p hsa-miR-767-5p hsa-miR-769-5p hsa-miR-770-5p hsa-miR-7703 hsa-miR-7844-5p hsa-miR-8055 hsa-miR-8062 hsa-miR-8079 hsa-miR-888-3p hsa-miR-924 hsa-miR-92a-3p hsa-miR-92b-3p hsa-miR-944

microRNA set: UDP-N-acetylglucosamine biosynthetic process (GO:0006048)
